alveolar macrophage
Sus scrofa, TISSUES (Jensen lab), knowledge channel; confidence from 1 to 5

Macrophage found in lung and that can be obtained by lung lavage, responsible for clearance of inhaled particles and lung surfactant. Metabolism slightly different from peritoneal macrophages (more oxidative metabolism), often have multivesicular bodies that may represent residual undigested lung surfactant.

Identifier: BTO:0000802
Parent terms: is a macrophage
Aspect: BrendaTissueOBO

Genes annotated directly (3):
- B4GALT5 (beta-1,4-galactosyltransferase 5): confidence 4, UniProtKB-RC
- NFATC1 (nuclear factor of activated T cells 1): confidence 4, UniProtKB-RC
- SIGLEC1 (sialic acid binding Ig like lectin 1): confidence 4, UniProtKB-RC
